# PNMA2

Organism: Homo sapiens
Source: miEAA, NPInter mature

microRNAs (85):
hsa-miR-103a-2-5p, hsa-miR-107, hsa-miR-1178-3p, hsa-miR-1183, hsa-miR-1205, hsa-miR-1227-3p, hsa-miR-1262, hsa-miR-1270, hsa-miR-1290, hsa-miR-1299, hsa-miR-130a-3p, hsa-miR-137-3p, hsa-miR-144-3p, hsa-miR-146a-3p, hsa-miR-146b-3p, hsa-miR-149-3p, hsa-miR-16-1-3p, hsa-miR-18a-3p, hsa-miR-18b-3p, hsa-miR-195-3p, hsa-miR-21-3p, hsa-miR-22-3p, hsa-miR-224-3p, hsa-miR-23a-3p, hsa-miR-23b-3p,
hsa-miR-23c, hsa-miR-26b-3p, hsa-miR-2861, hsa-miR-300, hsa-miR-302c-3p, hsa-miR-3065-3p, hsa-miR-3143, hsa-miR-3166, hsa-miR-320a-3p, hsa-miR-320b, hsa-miR-320c, hsa-miR-320d, hsa-miR-324-3p, hsa-miR-335-3p, hsa-miR-33a-3p, hsa-miR-33b-3p, hsa-miR-383-5p, hsa-miR-410-3p, hsa-miR-412-3p, hsa-miR-425-3p, hsa-miR-4252, hsa-miR-448, hsa-miR-452-3p, hsa-miR-466, hsa-miR-485-3p,
hsa-miR-510-5p, hsa-miR-518c-3p, hsa-miR-518d-3p, hsa-miR-518e-3p, hsa-miR-518f-3p, hsa-miR-519a-3p, hsa-miR-519b-3p, hsa-miR-519c-3p, hsa-miR-520c-3p, hsa-miR-522-3p, hsa-miR-523-3p, hsa-miR-526a-5p, hsa-miR-541-3p, hsa-miR-543, hsa-miR-548c-3p, hsa-miR-551b-3p, hsa-miR-576-3p, hsa-miR-582-3p, hsa-miR-589-3p, hsa-miR-590-3p, hsa-miR-596, hsa-miR-600, hsa-miR-603, hsa-miR-615-3p, hsa-miR-620,
hsa-miR-621, hsa-miR-645, hsa-miR-661, hsa-miR-759, hsa-miR-873-5p, hsa-miR-875-3p, hsa-miR-877-3p, hsa-miR-892a, hsa-miR-9-3p, hsa-miR-940
